Organism: Sus scrofa
Source: Gene Ontology annotations
Aspect: molecular function
Evidence codes: IBA biological aspect of ancestor; IEA electronic annotation

Genes annotated directly (3):
- IFT56 (intraflagellar transport 56): enables, IBA; IEA
- KATNIP (katanin interacting protein): enables, IEA
- KIF3B (kinesin family member 3B): enables, IEA

GO term: intraciliary transport particle B binding
Binding to an intraciliary transport particle B (IFT B) complex.
Identifier: GO:0120170
Synonyms: intraciliary transport complex B binding; intraflagellar transport complex B binding; intraflagellar transport particle B binding
Parent terms: is a protein-containing complex binding
